Disease: colorectal carcinoma
Species: Mus musculus
Database: Alliance of Genome Resources disease annotations
Description: A colorectal cancer that arises from the colon or rectum and invades through the muscularis mucosa into the submucosa.
Identifier: DOID:0080199
Synonyms: colorectal carcinomas
Parent terms: is a carcinoma; is a colorectal cancer
Child terms with annotated genes: colorectal adenocarcinoma (121)
Evidence codes: IEA electronic annotation

Associated genes (68):
- Psmb9 (proteasome (prosome, macropain) subunit, beta type 9 (large multifunctional peptidase 2)): marker via orthology, IEA based on PSMB9 (Hsa)
- Sephs2 (selenophosphate synthetase 2): marker via orthology, IEA based on SEPHS2 (Hsa)
- Brca2 (breast cancer 2, early onset): marker via orthology, IEA based on BRCA2 (Hsa)
- Stat3 (signal transducer and activator of transcription 3): marker via orthology, IEA based on Stat3 (Rno)
- Birc3 (baculoviral IAP repeat-containing 3): implicated via orthology, IEA based on BIRC3 (Hsa)
- Itgb3 (integrin beta 3): marker via orthology, IEA based on ITGB3 (Hsa)
- Hnrnpm (heterogeneous nuclear ribonucleoprotein M): marker via orthology, IEA based on HNRNPM (Hsa)
- Nf1 (neurofibromin 1): marker via orthology, IEA based on NF1 (Hsa)
- Selenos (selenoprotein S): marker via orthology, IEA based on SELENOS (Hsa)
- Selenoh (selenoprotein H): marker via orthology, IEA based on SELENOH (Hsa)
- Gstt1 (glutathione S-transferase, theta 1): implicated via orthology, IEA based on GSTT1 (Hsa)
- Mbd4 (methyl-CpG binding domain protein 4): implicated via orthology, IEA based on MBD4 (Hsa)
- Cdc14b (CDC14 cell division cycle 14B): implicated via orthology, IEA based on CDC14 (Sce)
- Xpo1 (exportin 1): marker via orthology, IEA based on XPO1 (Hsa)
- Il6 (interleukin 6): marker via orthology, IEA based on Il6 (Rno)
- Trp53 (transformation related protein 53): implicated via orthology, IEA based on TP53 (Hsa)
- Axin2 (axin 2): marker via orthology, IEA based on AXIN2 (Hsa)
- Gstm2 (glutathione S-transferase, mu 2): implicated via orthology, IEA based on GSTM1 (Hsa)
- Gpx3 (glutathione peroxidase 3): marker via orthology, IEA based on GPX3 (Hsa)
- Fubp1 (far upstream element (FUSE) binding protein 1): marker via orthology, IEA based on FUBP1 (Hsa)
- Pik3ca (phosphatidylinositol-4,5-bisphosphate 3-kinase catalytic subunit alpha): implicated via orthology, IEA based on PIK3CA (Hsa)
- Cdc14a (CDC14 cell division cycle 14A): implicated via orthology, IEA based on CDC14 (Sce)
- Ca2 (carbonic anhydrase 2): marker via orthology, IEA based on CA2 (Hsa)
- Src (src proto-oncogene, non-receptor tyrosine kinase): marker via orthology, IEA based on SRC (Hsa)
- Ezh2 (enhancer of zeste 2 polycomb repressive complex 2 subunit): marker via orthology, IEA based on EZH2 (Hsa)
- Gstm3 (glutathione S-transferase, mu 3): implicated via orthology, IEA based on GSTM1 (Hsa)
- Msh3 (mutS homolog 3): implicated via orthology, IEA based on MSH3 (Hsa)
- Msh6 (mutS homolog 6): implicated via orthology, IEA based on MSH6 (Hsa), MSH6 (Sce)
- Strap (serine/threonine kinase receptor associated protein): implicated via orthology, IEA based on STRAP (Hsa)
- Selenop (selenoprotein P): marker via orthology, IEA based on SELENOP (Hsa)
- Ercc6 (excision repair cross-complementing rodent repair deficiency, complementation group 6): implicated via orthology, IEA based on ERCC6 (Hsa)
- Ptprb (protein tyrosine phosphatase receptor type B): implicated via orthology, IEA based on PTPRB (Hsa)
- Efnb2 (ephrin B2): implicated via orthology, IEA based on EFNB2 (Hsa)
- Csf1r (colony stimulating factor 1 receptor): marker via orthology, IEA based on CSF1R (Hsa)
- Akap12 (A kinase anchor protein 12): implicated via orthology, IEA based on AKAP12 (Hsa)
- Mapk14 (mitogen-activated protein kinase 14): implicated via orthology, IEA based on MAPK14 (Hsa)
- Brca1 (breast cancer 1, early onset): marker via orthology, IEA based on BRCA1 (Hsa)
- Txnrd3 (thioredoxin reductase 3): marker via orthology, IEA based on TXNRD3 (Hsa)
- Actr2 (actin related protein 2): marker via orthology, IEA based on ACTR2 (Hsa)
- Xrcc1 (X-ray repair complementing 1): implicated via orthology, IEA based on XRCC1 (Hsa)
- Cbx7 (chromobox 7): marker via orthology, IEA based on CBX7 (Hsa)
- Gstm1 (glutathione S-transferase, mu 1): implicated via orthology, IEA based on GSTM1 (Hsa)
- Rac1 (Rac family small GTPase 1): marker via orthology, IEA based on RAC1 (Hsa)
- Jak2 (Janus kinase 2): marker via orthology, IEA based on Jak2 (Rno)
- Actr3 (ARP3 actin-related protein 3): marker via orthology, IEA based on ACTR3 (Hsa)
- Antxr1 (anthrax toxin receptor 1): implicated via orthology, IEA based on ANTXR1 (Hsa)
- Cd59b (CD59b antigen): implicated via orthology, IEA based on CD59 (Hsa), Cd59b (Rno)
- Gpx2 (glutathione peroxidase 2): marker via orthology, IEA based on GPX2 (Hsa)
- Cat (catalase): marker via orthology, IEA based on Cat (Rno)
- Ncoa2 (nuclear receptor coactivator 2): marker via orthology, IEA based on NCOA2 (Hsa) | implicated via orthology, IEA based on NCOA2 (Hsa)
- Chi3l1 (chitinase 3 like 1): marker via orthology, IEA based on CHI3L1 (Hsa)
- Mir152 (microRNA 152): implicated via orthology, IEA based on MIR152 (Hsa)
- Gstm6 (glutathione S-transferase, mu 6): implicated via orthology, IEA based on GSTM1 (Hsa)
- Rad21 (RAD21 cohesin complex component): marker via orthology, IEA based on RAD21 (Hsa)
- Cxcr4 (C-X-C motif chemokine receptor 4): marker via orthology, IEA based on CXCR4 (Hsa)
- Brd7 (bromodomain containing 7): marker via orthology, IEA based on BRD7 (Hsa)
- Il2 (interleukin 2): marker via orthology, IEA based on Il2 (Rno)
- mt-Co2 (cytochrome c oxidase II, mitochondrial): marker via orthology, IEA based on Mt-co2 (Rno)
- Ca12 (carbonic anhydrase 12): marker via orthology, IEA based on CA12 (Hsa)
- Smad4 (SMAD family member 4): marker via orthology, IEA based on SMAD4 (Hsa)
- Cd59a (CD59a antigen): implicated via orthology, IEA based on CD59 (Hsa), Cd59b (Rno)
- Calu (calumenin): marker via orthology, IEA based on CALU (Hsa)
- Bmi1 (Bmi1 proto-oncogene, polycomb ring finger): implicated via orthology, IEA based on BMI1 (Hsa)
- Ager (advanced glycosylation end product-specific receptor): marker via orthology, IEA based on Ager (Rno)
- Sh2b3 (SH2B adaptor protein 3): marker via orthology, IEA based on SH2B3 (Hsa)
- Smarcc1 (SWI/SNF related BAF chromatin remodeling complex subunit C1): marker via orthology, IEA based on SMARCC1 (Hsa)
- Phf6 (PHD finger protein 6): marker via orthology, IEA based on PHF6 (Hsa)
- Myd88 (myeloid differentiation primary response gene 88): implicated via orthology, IEA based on MYD88 (Hsa)

Further genes annotated to more specific terms (103):
Mmp9 Apc Mapk1 Eef2 Flt3 Utp23 Ctnnb1 Gsto1 Fos Runx1 Anxa7 Jun Hmgb1 Gjb3 Stat4 Arpc2 Stra6 Rnaset2b Stat1 Srsf5 Smarcb1 Nod2 Vegfc Tpst1 Mir31
Abcb1a Mapk8 Bcl2 Tet2 Rictor Ccdc17 Gstp3 Pik3r3 Gpx4 Mir155 Rgs5 Smc2 Srsf6 Brd8 Pcsk5 Pcsk4 Fam151a Socs1 Lox Gstp1 Trp73 Birc7 Srsf4 Gstk1 Tyms
Mapk3 Fosl2 Junb Stat5a Kdm6a Nos2 Cd44 Yme1l1 Pfas Hpca Map2k7 Rnaset2a Emx2 Fosl1 Cyp4f16 Ubr5 Erbb3 Braf Gata6 Ier2 Kcnh1 Slc67a1 Stat5b Gstp2 Mmp2
Bcl2l1 Daxx Kdr Abcb1b Cyp4f13 Il16 Cyp24a1 Fech Raf1 Stat6 Slc7a5 Abhd5 Foxa1 Mgmt Fgfr2 Borcs5 Cyp4f14 Dnmt3b Tgfb1 Rab24 Rsph1 Dok3 Kmt2b Bax Chd4
Gsk3b Bcl2l2 Gata1
